BIOCARTA_ARENRF2_PATHWAY
Homo sapiens, MSigDB 2026.2.Hs, BioCarta pathways

Oxidative Stress Induced Gene Expression Via Nrf2. Reactive oxygen species (ROS) can damage biological macromolecules and are detrimental to cellular health. Electrophilic compounds, xenobiotics and antioxidants are sources of reactive oxygen species, creating oxidative stress that can harm cells. Enzymes are involved in the Phase II detoxification of xenobiotics to reduce cellular stress include glutathione transferases, quinone reductase, epoxide hydrolase, heme oxygenase, UDP-glucuronosyl transferases, and gamma-glutamylcysteine synthetase. Expression of these genes protects cells from oxidative damage and can prevent mutagenesis and cancer. Transcription of these enzymes is coordinately regulated through antioxidant response elements (AREs). Nrf2 (NF-E2-related factor 2) and Nrf1 are transcription factors that bind to AREs and activate these genes. Inactive Nrf2 is retained in the cytosol by association a complex with the cytoskeletal protein Keap1. Cytosolic Nrf2 is phosphorylated and translocates into the nucleus in response to protein kinase C activation and Map kinase pathways. In the nucleus, Nrf2 activate genes through AREs by interacting with transcription factors in the bZIP family, including CREB, ATF4 and fos or jun. Nrf2 activation of genes is opposed by small maf proteins, including MafG and MafK, maintaining a counterbalance to Nrf2 and balancing the oxidation level of the intracellular environment.

Members (20):
AKR7A2 CREB1 CRYZ FOS FXYD2 GSTA2 HMOX1 HMOX2 JUN KEAP1 MAFF MAFG MAFK MAPK1 MAPK14 MAPK8 NFE2L2 POR PRKCA PRKCB
